Organism: Homo sapiens
Source: Enrichr library Rummagene kinases
Set type: gene sets mined from supplementary tables of open-access papers
Resource: https://rummagene.com/

Genes (65):
- ADAMDEC1 (ADAM like decysin 1)
- ADIPOR2 (adiponectin receptor 2)
- AK9 (adenylate kinase 9)
- ANKRD13B (ankyrin repeat domain 13B)
- BMP7 (bone morphogenetic protein 7)
- CASK (calcium/calmodulin dependent serine protein kinase)
- CDKL4 (cyclin dependent kinase like 4)
- CENPT (centromere protein T)
- CEP41 (centrosomal protein 41)
- CEP83 (centrosomal protein 83)
- CFTR (CF transmembrane conductance regulator)
- CMIP (c-Maf inducing protein)
- COP1 (COP1 E3 ubiquitin ligase)
- CSMD3 (CUB and Sushi multiple domains 3)
- DCAF12L1 (DDB1 and CUL4 associated factor 12 like 1)
- DCAF12L2 (DDB1 and CUL4 associated factor 12 like 2)
- DCDC2 (doublecortin domain containing 2)
- DROSHA (drosha ribonuclease III)
- ENOX1 (ecto-NOX disulfide-thiol exchanger 1)
- EPC2 (enhancer of polycomb 2)
- FHIP2A (FHF complex subunit HOOK interacting protein 2A)
- FIG4 (FIG4 phosphoinositide 5-phosphatase)
- GOSR1 (golgi SNAP receptor complex member 1)
- HDAC4 (histone deacetylase 4)
- HDAC9 (histone deacetylase 9)
- HNRNPLL (heterogeneous nuclear ribonucleoprotein L like)
- HP1BP3 (heterochromatin protein 1 binding protein 3)
- HTR4 (5-hydroxytryptamine receptor 4)
- KIAA0586 (KIAA0586)
- KIF3A (kinesin family member 3A)
- LHX1 (LIM homeobox 1)
- MAB21L2 (mab-21 like 2)
- MEF2C (myocyte enhancer factor 2C)
- MEST (mesoderm specific transcript)
- METTL22 (methyltransferase 22, Kin17 lysine)
- MKRN3 (makorin ring finger protein 3)
- MMUT (methylmalonyl-CoA mutase)
- NCAPG2 (non-SMC condensin II complex subunit G2)
- NEXN (nexilin F-actin binding protein)
- PCDHGA5 (protocadherin gamma subfamily A, 5)
- PHEX (phosphate regulating endopeptidase X-linked)
- PLA2G4C (phospholipase A2 group IVC)
- PNLIP (pancreatic lipase)
- PPP1R9A (protein phosphatase 1 regulatory subunit 9A)
- PPP3R1 (protein phosphatase 3 regulatory subunit B, alpha)
- PRDM16 (PR/SET domain 16)
- PUS10 (pseudouridine synthase 10)
- RBMS3 (RNA binding motif single stranded interacting protein 3)
- RGS21 (regulator of G protein signaling 21)
- SH3TC2 (SH3 domain and tetratricopeptide repeats 2)
- SPINK14 (serine peptidase inhibitor Kazal type 14 (putative))
- SRSF1 (serine and arginine rich splicing factor 1)
- SUDS3 (SIN3A corepressor complex component SDS3)
- SULF1 (sulfatase 1)
- TBX15 (T-box transcription factor 15)
- TKT (transketolase)
- TRAPPC13 (trafficking protein particle complex subunit 13)
- TRIM23 (tripartite motif containing 23)
- TRIM40 (tripartite motif containing 40)
- TSC2 (TSC complex subunit 2)
- TSPAN4 (tetraspanin 4)
- USP47 (ubiquitin specific peptidase 47)
- XPO4 (exportin 4)
- ZBTB16 (zinc finger and BTB domain containing 16)
- ZIC1 (Zic family zinc finger 1)

Set: PMC7299312-pgen.1008601.s017.xlsx-Endo I DM DE association-Unnamed 4 DMPK
Study: PMC7299312
